# negative regulation of homotypic cell-cell adhesion

Organism: Homo sapiens
Source: Gene Ontology annotations
Aspect: biological process
Evidence codes: IEA electronic annotation; ISS sequence or structural similarity

Any process that stops, prevents, or reduces the frequency, rate, or extent of homotypic cell-cell adhesion.

Genes annotated directly (2):
- MAP2K1 (mitogen-activated protein kinase kinase 1): involved in, IEA
- ZNF703 (zinc finger protein 703): involved in, ISS; IEA

Further genes annotated to more specific terms (10):
PRKG1, C1QTNF1, PRKCD, ADAMTS18, CEACAM1, SH2B3, TMX1, ALOX12, SERPINE2, CD9

Identifier: GO:0034111
Parent terms: is a negative regulation of cell-cell adhesion; is a regulation of homotypic cell-cell adhesion
Regulates: negatively regulates homotypic cell-cell adhesion
Child terms with annotated genes: negative regulation of platelet aggregation (10)
